Organism: Homo sapiens
Source: Harmonizome dataset COMPARTMENTS Text-mining Protein Localization Evidence Scores
Set type: cellular component
Association: protein-cellular component associations from automated text-mining of biomedical literature
Measurement: association by text-mining

Genes (88):
- PRC1 (protein regulator of cytokinesis 1)
- BMI1 (BMI1 proto-oncogene, polycomb ring finger)
- CBX7 (chromobox 7)
- CBX8 (chromobox 8)
- CBX2 (chromobox 2)
- SCML2 (Scm polycomb group protein like 2)
- RNF2 (ring finger protein 2)
- EZH2 (enhancer of zeste 2 polycomb repressive complex 2 subunit)
- RING1 (ring finger protein 1)
- CBX4 (chromobox 4)
- KDM2B (lysine demethylase 2B)
- ASXL1 (ASXL transcriptional regulator 1)
- H2AC7 (H2A clustered histone 7)
- H2AC14 (H2A clustered histone 14)
- H2AC17 (H2A clustered histone 17)
- H2AJ (H2A.J histone)
- H2AC12 (H2A clustered histone 12)
- H2AC11 (H2A clustered histone 11)
- MACROH2A2 (macroH2A.2 histone)
- H2AC8 (H2A clustered histone 8)
- H2AC4 (H2A clustered histone 4)
- H2AZ2 (H2A.Z variant histone 2)
- H2AB1 (H2A.B variant histone 1)
- H2AB2 (H2A.B variant histone 2)
- MACROH2A1 (macroH2A.1 histone)
- PCGF2 (polycomb group ring finger 2)
- DNAJC2 (DnaJ heat shock protein family (Hsp40) member C2)
- L3MBTL2 (L3MBTL histone methyl-lysine binding protein 2)
- CBX6 (chromobox 6)
- H2AC20 (H2A clustered histone 20)
- H2AC19 (H2A clustered histone 19)
- H2AC18 (H2A clustered histone 18)
- RYBP (RING1 and YY1 binding protein)
- PCGF1 (polycomb group ring finger 1)
- MTF2 (metal response element binding transcription factor 2)
- E2F6 (E2F transcription factor 6)
- H3-7 (H3.7 histone (putative))
- H3-3B (H3.3 histone B)
- H3-3A (H3.3 histone A)
- SUZ12 (SUZ12 polycomb repressive complex 2 subunit)
- PCGF6 (polycomb group ring finger 6)
- KIF20B (kinesin family member 20B)
- PHC1 (polyhomeotic homolog 1)
- YAF2 (YY1 associated factor 2)
- NMRAL1 (NmrA like redox sensor 1)
- CDKN2A (cyclin dependent kinase inhibitor 2A)
- PHC3 (polyhomeotic homolog 3)
- ZFP42 (ZFP42 zinc finger protein)
- PHC2 (polyhomeotic homolog 2)
- USP11 (ubiquitin specific peptidase 11)
- DOT1L (DOT1 like histone lysine methyltransferase)
- PRMT8 (protein arginine methyltransferase 8)
- UIMC1 (ubiquitin interaction motif containing 1)
- RUVBL2 (RuvB like AAA ATPase 2)
- MLLT3 (MLLT3 super elongation complex subunit)
- USP7 (ubiquitin specific peptidase 7)
- PHF19 (PHD finger protein 19)
- EED (embryonic ectoderm development)
- MOV10 (Mov10 RNA helicase)
- RNF8 (ring finger protein 8)
- PRKN (parkin RBR E3 ubiquitin protein ligase)
- SFMBT1 (Scm like with four mbt domains 1)
- SPOP (speckle type BTB/POZ protein)
- SUV39H2 (SUV39H2 histone lysine methyltransferase)
- BCOR (BCL6 corepressor)
- ASCL2 (achaete-scute family bHLH transcription factor 2)
- TWIST1 (twist family bHLH transcription factor 1)
- HOXC13 (homeobox C13)
- DNMT1 (DNA methyltransferase 1)
- SUV39H1 (SUV39H1 histone lysine methyltransferase)
- NANOG (Nanog homeobox)
- DNMT3B (DNA methyltransferase 3 beta)
- JARID2 (jumonji and AT-rich interaction domain containing 2)
- BRCA1 (BRCA1 DNA repair associated)
- STRA8 (stimulated by retinoic acid 8)
- EGLN2 (egl-9 family hypoxia inducible factor 2)
- SETD7 (SET domain containing 7, histone lysine methyltransferase)
- KDM6A (lysine demethylase 6A)
- KLF4 (KLF transcription factor 4)
- CHAF1A (chromatin assembly factor 1 subunit A)
- MLLT1 (MLLT1 super elongation complex subunit)
- YY1 (YY1 transcription factor)
- RNF168 (ring finger protein 168)
- HDAC7 (histone deacetylase 7)
- MNX1 (motor neuron and pancreas homeobox 1)
- SNRNP200 (small nuclear ribonucleoprotein U5 subunit 200)
- PRMT2 (protein arginine methyltransferase 2)
- KMT2B (lysine methyltransferase 2B)

Gene list: prc1 complex
A multiprotein complex that mediates monoubiquitination of lysine residues of histone H2A (lysine-118 in Drosophila or lysine-119 in mammals). The complex is required for stable long-term maintenance of transcriptionally repressed states and is involved in chromatin remodeling. (Gene Ontology, GO_0035102)
